# abnormal mature NK cell morphology

Organism: Mus musculus
Source: Mouse Genome Informatics, Mammalian Phenotype annotations of single-gene genotypes

any structural anomaly of NK cells expressing the maturation marker CD11b

Genes whose perturbation gives this phenotype (1):
- Gab3 (growth factor receptor bound protein 2-associated protein 3): Gab3<em1Khoe>/Gab3<em1Khoe> PMID:31375526; Gab3<m1Khoe>/Gab3<m1Khoe> PMID:31375526

Further genes annotated to more specific terms (20):
- Zscan10 (zinc finger and SCAN domain containing 10)
- Arhgef1 (Rho guanine nucleotide exchange factor 1)
- Cog6 (component of oligomeric golgi complex 6)
- Spink14 (serine peptidase inhibitor, Kazal type 14)
- H2-Q10 (histocompatibility 2, Q region locus 10)
- Kctd9 (potassium channel tetramerisation domain containing 9)
- Gm36723 (predicted gene, 36723)
- Cluh (clustered mitochondria homolog)
- Sik3 (SIK family kinase 3)
- Gmds (GDP-mannose 4, 6-dehydratase)
- Spink6 (serine peptidase inhibitor, Kazal type 6)
- Bach2 (BTB and CNC homology, basic leucine zipper transcription factor 2)
- Tmprss6 (transmembrane serine protease 6)
- Prkab1 (protein kinase, AMP-activated, beta 1 non-catalytic subunit)
- Rwdd1 (RWD domain containing 1)
- Pclaf (PCNA clamp associated factor)
- Arpc1b (actin related protein 2/3 complex, subunit 1B)
- Il18bp (interleukin 18 binding protein)
- Tent5a (terminal nucleotidyltransferase 5A)
- Dph6 (diphthamine biosynthesis 6)

Identifier: MP:0013700
Synonyms: abnormal lymphokine activated killer cell morphology; abnormal mature natural killer cell morphology
Parent terms: is a abnormal NK cell morphology
Child terms with annotated genes: abnormal mature NK cell number (20)
